Organism: Caenorhabditis elegans
Source: Alliance of Genome Resources curated wild-type expression

Genes expressed here (5):
- egl-18 (Putative transcription factor egl-18): (Nematoda Life Stage, in situ reporter) PMID:11532911
- elt-6 (Transcription factor elt-6): (Nematoda Life Stage, in situ reporter) PMID:11532911
- hlh-2 (Helix-loop-helix protein hlh-2): (Nematoda Life Stage, immunohistochemistry) PMID:9187144
- pes-1 (Forkhead box protein pes-1): (Nematoda Life Stage, in situ reporter) PMID:8162851
- ten-1 (EGF-like domain-containing protein;Teneurin-1;Tox-GHH domain-containing protein): (Nematoda Life Stage, in situ reporter) PMID:15936327

Structure: ABplpaapa
embryonic cell
Identifier: WBbt:0006115
Parent terms: is a embryonic cell
